# Acepromazine

Organism: Homo sapiens
Source: Harmonizome dataset DrugBank Drug Targets
Set type: drug
Association: protein-drug associations by manual literature curation
Measurement: association by literature curation

A member of the class of phenothiazines that is 10H-phenothiazine substituted by an acetyl group at position 2 and a 3-(dimethylamino)propyl group at position 10. (Chemical Entities of Biological Interest Ontology, CHEBI_44932)

Genes (8):
ADRA1A ADRA1B ALB DRD1 DRD2 HTR1A HTR2A SLC22A1

Link: http://www.drugbank.ca/drugs/DB01614
